Organism: Homo sapiens
Source: CellMarker 2.0
Tissue: Cartilage
Condition: normal

Marker genes (4):
- ANXA1 (annexin A1): experiment (PMID 34045450)
- EIF5A (eukaryotic translation initiation factor 5A): experiment (PMID 34045450)
- PGK1 (phosphoglycerate kinase 1): experiment (PMID 34045450)
- TUBA1A (tubulin alpha 1a): experiment (PMID 34045450)

Cell type: Regulatory chondrocyte, Cartilage
Papers: Comparison of the major cell populations among osteoarthritis, Kashin-Beck disease and healthy chondrocytes by single-cell RNA-seq analysis. Cell death & disease 2021 (PMID 34045450)
